Organism: Homo sapiens
Source: Harmonizome dataset DISEASES Curated Gene-Disease Association Evidence Scores
Set type: disease
Association: gene-disease associations by integrating evidence from manual literature curation
Measurement: association by literature curation

Genes (14):
IYD, NKX2-5, DUOX2, IGSF1, THRA, NKX2-1, GLIS3, SLC5A5, TPO, TSHR, DUOXA2, PAX8, TG, TSHB

Gene set: hypothyroidism
A deficiency of thyroid hormone. (Experimental Factor Ontology, EFO_0004705)
